NAD+ synthase (glutamine-hydrolyzing) activity
Dictyostelium discoideum, Gene Ontology annotations

Catalysis of the reaction: deamido-NAD+ + L-glutamine + ATP + H2O = L-glutamate + AMP + diphosphate + NAD+ + H+.

Identifier: GO:0003952
Synonyms: NAD synthase (glutamine-hydrolyzing) activity
Parent terms: is a carbon-nitrogen ligase activity, with glutamine as amido-N-donor
Aspect: molecular function
Evidence codes: IBA biological aspect of ancestor; IEA electronic annotation; ISS sequence or structural similarity

Genes annotated directly (1):
- nadsyn1 (NAD+ synthase): enables, IEA; ISS; IBA
